# Atf2 (activating transcription factor 2)

Organism: Mus musculus
Source: DoRothEA
Confidence scale: A (highest, curated) to E (lowest, predicted from motifs or co-expression)

Confidence A, negative mode of regulation (2):
Nos3, Tgfb2

Confidence A, positive mode of regulation (21):
- Apoc3 (apolipoprotein C-III)
- Atf3 (activating transcription factor 3)
- Ccnd1 (cyclin D1)
- Cdkn1a (cyclin dependent kinase inhibitor 1A)
- Dusp1 (dual specificity phosphatase 1)
- Fn1 (fibronectin 1)
- Fos (Fos proto-oncogene, AP-1 transcription factor subunit)
- Ifnb1 (interferon beta 1, fibroblast)
- Ifng (interferon gamma)
- Impdh2 (inosine monophosphate dehydrogenase 2)
- Ins1 (insulin I)
- Ins2 (insulin II)
- Jun (Jun proto-oncogene, AP-1 transcription factor subunit)
- Mmp2 (matrix metallopeptidase 2)
- Nr4a2 (nuclear receptor subfamily 4, group A, member 2)
- Pck1 (phosphoenolpyruvate carboxykinase 1, cytosolic)
- Pck2 (phosphoenolpyruvate carboxykinase 2 (mitochondrial))
- Plat (plasminogen activator, tissue)
- Ptgs2 (prostaglandin-endoperoxide synthase 2)
- Rb1 (RB transcriptional corepressor 1)
- Tnf (tumor necrosis factor)
